Clopidogrel Metabolism Pathway
Mus musculus, PathWhiz, Enrichment Map gene sets

Identifier: PW000586
Note: members projected from human orthologs

Genes (7):
- Cyp2b10 (cytochrome P450, family 2, subfamily b, polypeptide 10)
- Cyp1a2 (cytochrome P450, family 1, subfamily a, polypeptide 2)
- Cyp3a16 (cytochrome P450, family 3, subfamily a, polypeptide 16)
- Abcb1a (ATP-binding cassette, sub-family B member 1A)
- Cyp2c50 (cytochrome P450, family 2, subfamily c, polypeptide 50)
- P2ry12 (purinergic receptor P2Y, G-protein coupled 12)
- Pon1 (paraoxonase 1)
